microRNA set: NONMMUG046176
Species: Mus musculus
Database: miEAA, NPInter mature

microRNAs (2):
mmu-miR-384-3p, mmu-miR-433-3p
